# ZNF658 (zinc finger protein 658)

Organism: Homo sapiens
Source: ChEA3 tissue library, heart
Content: genes co-expressed with the factor in samples of this tissue

Co-expressed genes (300):
ZNF615, MORC3, ZNF181, ZNF17, ZNF14, ZNF132, ZNF248, ZNF41, AP5M1, SNX13, DENND1B, CUL5, ZNF684, ZNF304, GAS2, PIK3CA, ZNF790, CRPPA, ZNF546, FBXL3, ZFX, SEPSECS, ZNF33A, ZNF12, ZNF780B,
RNF19A, PDIK1L, TMEM170B, OXR1, FPGT, AFG1L, QTMAN, ZNF680, SWT1, DOP1A, PLCL2, CTNNA3, RICTOR, YOD1, FAM135A, IBTK, TMEM106B, ZC3H12C, APC, FNIP1, TRPM7, MKLN1, OPA1, KRIT1, ATE1,
PNPLA8, ZFYVE16, ARHGAP5, UBR1, TTC21B, LONP2, ZNF284, ZFP3, VPS8, CCDC7, PIBF1, FAM76A, FBXW7, AGGF1, FAABTP, ZNF480, ZNF728, RBAK, PLEKHF2, LYSMD3, LNPEP, KRABD2, ZBTB1, ZNF44, EFCAB13,
PJA2, TNNI3K, TRAPPC8, POLK, SLK, FASTKD2, LTN1, PLD1, FRMD5, ARL14EP, SMAD5, KLF12, ARMC8, PNRC2, TAF9B, EFCAB7, ZNF572, JAK2, ITCH, ZNF75D, NLGN1, DNAJC27, DIS3L, ZBTB41, ZNF283,
ZNF559, KRABD5, CYP39A1, FOXN2, FEM1B, PIK3CG, PEX13, DPY19L4, PGR, INPP4B, THAP9, ZNF585B, AGTPBP1, ABCD3, HDAC9, MIA2, HECTD1, ARMC2, ZNF420, KIAA1143, PEX1, ZNF570, CPNE3, SCAF11, NEK1,
LIN7A, SETDB2, ZNF501, ZNF772, ASXL2, POLR2B, ZNF98, FCHO2, ZNF449, ZNF776, SYDE2, CFAP418, CEP85L, PPP2R3A, LRRC40, RIC8B, HCFC2, ATP11B, MAP3K2, ZNF542P, LMBRD2, INO80D, EPC2, ARHGAP12, MIER3,
GUCY1A2, ZNF230, STAM2, UBR3, DDX60, ZDHHC17, ZHX1, DYRK3, MFAP3, FGF12, MSANTD4, CEP70, ZBTB44, SOS2, ZNF527, MICU3, PRKAA2, ZNF595, CCDC121, SLC25A46, DPY19L1P2, CTD-2245F17.3, VCPIP1, STAG1, EXOC6B,
MEF2A, ZYG11B, DENND4C, BTBD8, TDRD3, GABRB1, ZNF563, SECISBP2L, TCAIM, KATNAL1, MTMR9, SP4, GTPBP10, ZNF548, CHIC1, GNPDA2, ZMYM5, ZNF354C, MLH3, ZBTB6, MPDZ, IKZF2, ZNF619, RAB28, APPL1,
PPP2R5C, CAPN7, NSUN3, PTPDC1, CPEB3, UBE3A, PKN2, ATP8B4, ZNF502, GASK1B, MCPH1, C9orf72, MAP4K3, RAB33B, BKGD, FILIP1, ARL5A, SPG11, TRPC1, NR1D2, XIAP, ZNF510, ZNF518B, RBL2, HIPK3,
B3GALNT1, JAZF1, MYO9A, DPY19L1P1, ZNF91, LPP, ZBTB25, NAA30, FGD4, TMEM74, FBXO3, CEP192, GK, IFIT5, BIVM, THUMPD1, CHM, KCNA4, USP25, ERAP1, MRPS30, RAB11FIP2, CRYBG3, HLTF, PCGF5,
PHLDB2, ZNF594, DHX29, LDLRAD4, ZNF37A, PTAR1, ZNF432, CSRNP3, ELF2, PPP1CB, SAMTOR, ARFGEF1, DNAJC28, EIF2A, LIN9, PTCD2, SLC35F5, PGAM1P5, GABRA4, MFN1, FBXO34, MINDY2, VWA8, HOMER1, PCCA,
VPS54, FBXL17, HYCC2, CLK4, WHAMMP2, ZNF529, PSD3, DCLRE1A, NBN, ELMOD2, RASAL2, ZNF329, TRIM23, N4BP2L2, STXBP3, ALS2, MIA3, ANKMY2, AL356053.1, ZNF487, ZNF415, EFHC2, ARK2N, NMD3, ATF2
